Disease: Charcot-Marie-Tooth Disease, Dominant Intermediate 1
Species: Homo sapiens
Database: Rat Genome Database disease ontology annotations
Identifier: DOID:9008014
Parent terms: is a Charcot-Marie-Tooth disease intermediate type
Evidence codes: IAGP association of genotype and phenotype

Genes annotated directly (1):
- DNM2 (dynamin 2): IAGP from ClinVar PMID:16227997; IAGP from ClinVar PMID:17636067; IAGP from ClinVar PMID:17932957; 8 more
